Compound: IGURATIMOD
Species: Homo sapiens
Database: Probes & Drugs

Targets (5):
- ADORA3 (adenosine A3 receptor): biochemical pActivity 5.84
- MIF (macrophage migration inhibitory factor): inhibitor; biochemical pActivity 5.17; drug target
- PDE4A (phosphodiesterase 4A): biochemical pActivity 5.76
- PDE4D (phosphodiesterase 4D): biochemical pActivity 5.01
- PTGS1 (prostaglandin-endoperoxide synthase 1): biochemical pActivity 5.36
